Mast cell
Homo sapiens, miEAA, Published cell specific mature

microRNAs (9):
hsa-miR-148a-3p, hsa-miR-3195, hsa-miR-3913-5p, hsa-miR-4324, hsa-miR-4634, hsa-miR-4666a-5p, hsa-miR-548al, hsa-miR-551b-3p, hsa-miR-99a-5p
